Compound: PD232062
Species: Homo sapiens
Database: Probes & Drugs

Targets (9):
- L3MBTL1 (L3MBTL histone methyl-lysine binding protein 1): biochemical pActivity 4.4
- RORC (RAR related orphan receptor C): biochemical pActivity 5.45
- POLB (DNA polymerase beta): biochemical pActivity 4.85
- HTT (huntingtin): biochemical pActivity 5.25
- MAZF: biochemical pActivity 5.08
- MEN1 (menin 1): biochemical pActivity 5.3
- ALDH1A1 (aldehyde dehydrogenase 1 family member A1): biochemical pActivity 5.05
- KMT2A (lysine methyltransferase 2A): biochemical pActivity 5.3
- TGR: biochemical pActivity 4.55
